# rbsR iModulon

Organism: Salmonella enterica Typhimurium LT2
Source: iModulonDB, dataset core
Method: independent component analysis of an RNA expression compendium
Expression variance explained: 0.47%

Member genes:
- yaiB (STM0383): putative cytoplasmic protein [Function unknown]
- mglC (STM2188): methyl-galactoside transport protein [Carbohydrate transport and metabolism]
- STM3548: putative cytoplasmic protein [Function unknown]
- STM3549: putative inner membrane protein [Function unknown]
- rbsD (STM3881): D-ribose high-affinity transport system [Carbohydrate transport and metabolism]
- rbsA (STM3882): D-ribose high-affinity transport protein [Carbohydrate transport and metabolism]
- rbsC (STM3883): D-ribose high-affinity transport protein (1st module, ATP-binding subunit) [Carbohydrate transport and metabolism]
- rbsB (STM3884): D-ribose transport protein [Carbohydrate transport and metabolism]

Regulator: rbsR
Category: Uncharacterized
Overlap with the known regulon: precision 44%, recall 50%
